ADIPOR2
Homo sapiens, miEAA, miRTarBase mature

microRNAs (47):
hsa-miR-3121-5p, hsa-miR-3119, hsa-miR-6806-3p, hsa-miR-4500, hsa-let-7i-5p, hsa-miR-202-3p, hsa-miR-549a-3p, hsa-miR-19b-3p, hsa-miR-124-3p, hsa-let-7f-5p, hsa-miR-1304-5p, hsa-let-7a-5p, hsa-miR-3658, hsa-miR-3678-5p, hsa-miR-3928-5p, hsa-let-7b-5p, hsa-miR-186-5p, hsa-miR-1236-3p, hsa-miR-4753-5p, hsa-miR-150-5p, hsa-let-7g-5p, hsa-miR-98-5p, hsa-miR-942-5p, hsa-let-7d-5p, hsa-miR-892b,
hsa-miR-4704-3p, hsa-miR-127-5p, hsa-miR-4768-5p, hsa-miR-3613-3p, hsa-miR-6515-3p, hsa-miR-4458, hsa-let-7c-5p, hsa-let-7e-5p, hsa-miR-4797-3p, hsa-miR-6516-3p, hsa-miR-501-5p, hsa-miR-6833-3p, hsa-miR-4793-3p, hsa-miR-19a-3p, hsa-miR-6768-3p, hsa-miR-548c-3p, hsa-miR-375-3p, hsa-miR-4753-3p, hsa-miR-4264, hsa-miR-3130-3p, hsa-miR-6809-3p, hsa-miR-4717-5p
